# Gingival Hyperplasia

Organism: Homo sapiens
Source: Rat Genome Database disease ontology annotations
Evidence codes: EXP inferred from experiment

Non-inflammatory enlargement of the gingivae produced by factors other than local irritation. It is characteristically due to an increase in the number of cells. (From Jablonski's Dictionary of Dentistry, 1992, p400)

Genes annotated directly (2):
- FGF7 (fibroblast growth factor 7): EXP from CTD PMID:11023675
- PDGFB (platelet derived growth factor subunit B): EXP from CTD PMID:8708960

Identifier: DOID:9006010
Synonyms: Gingival Hyperplasias
Parent terms: is a gingival overgrowth
